# Mesenchymal cell, Thymus

Organism: Homo sapiens
Source: CellMarker 2.0
Tissue: Thymus
Condition: normal

Marker genes (3):
- PDGFRA (platelet derived growth factor receptor alpha): experiment (PMID 35371075)
- PDGFRB (platelet derived growth factor receptor beta): experiment (PMID 35371075)
- PDPN (podoplanin): review (PMID 33717173)

Cell Ontology: CL:0008019
Papers: Non-Epithelial Stromal Cells in Thymus Development and Function. Frontiers in immunology 2021 (PMID 33717173) | CD90 Marks a Mesenchymal Program in Human Thymic Epithelial Cells In Vitro and In Vivo. Frontiers in immunology 2022 (PMID 35371075)
